Set: tRNA 5'-leader removal
Species: Homo sapiens
Database: Harmonizome dataset GO Biological Process Annotations 2025
Description: Generation of the mature 5'-end of the tRNA, usually via an endonucleolytic cleavage by RNase P. (Gene Ontology, GO_0001682)
Link: http://amigo.geneontology.org/amigo/term/GO:0001682
Set type: biological process
Association: gene-biological process associations from curated gene annotations
Measurement: association by literature curation

Genes (13):
RPP25, RPP38, PRORP, SSB, RPP40, NLRP2B, RPP21, RPP14, PYDC1, RPP25L, POP5, POP7, RPP30
